Organism: Homo sapiens
Source: Human Phenotype Ontology gene annotations

Genes with this phenotype in their diseases (26):
- APC (APC regulator of Wnt signaling pathway): Cenani-Lenz syndrome (ORPHA:3258, very frequent)
- BHLHA9 (basic helix-loop-helix family member a9): Mesoaxial synostotic syndactyly with phalangeal reduction (ORPHA:157801, frequent)
- BMPR1B (bone morphogenetic protein receptor type 1B): Fibular aplasia-complex brachydactyly syndrome (ORPHA:2639, very frequent); Acromesomelic dysplasia, Grebe type (ORPHA:2098, very frequent)
- DYNC2LI1 (dynein cytoplasmic 2 light intermediate chain 1): Ellis-Van Creveld syndrome (ORPHA:289, occasional)
- ESCO2 (establishment of sister chromatid cohesion N-acetyltransferase 2): Roberts syndrome (ORPHA:3103, occasional)
- EVC (EvC ciliary complex subunit 1): Ellis-Van Creveld syndrome (ORPHA:289, occasional)
- EVC2 (EvC ciliary complex subunit 2): Ellis-Van Creveld syndrome (ORPHA:289, occasional)
- FGFR2 (fibroblast growth factor receptor 2): Apert syndrome (OMIM:101200)
- FLNA (filamin A): otopalatodigital syndrome type 1 (OMIM:311300); Otopalatodigital syndrome type 1 (ORPHA:90650, occasional); Otopalatodigital syndrome type 2 (ORPHA:90652, occasional)
- GDF5 (growth differentiation factor 5): Fibular aplasia-complex brachydactyly syndrome (ORPHA:2639, very frequent); Acromesomelic dysplasia, Grebe type (ORPHA:2098, very frequent); Proximal symphalangism (ORPHA:3250, very frequent)
- GLI1 (GLI family zinc finger 1): Ellis-Van Creveld syndrome (ORPHA:289, occasional)
- HOXA13 (homeobox A13): Hand-foot-genital syndrome (ORPHA:2438, very frequent)
- LMBR1 (limb development membrane protein 1): Tibial hemimelia-polysyndactyly-triphalangeal thumb syndrome (ORPHA:988, frequent)
- LRP4 (LDL receptor related protein 4): Cenani-Lenz syndrome (ORPHA:3258, very frequent)
- MACROH2A1 (macroH2A.1 histone): Brachydactyly-elbow wrist dysplasia syndrome (ORPHA:1275, very frequent)
- MAP3K7 (mitogen-activated protein kinase kinase kinase 7): Cardiospondylocarpofacial syndrome (ORPHA:3238, very frequent)
- NOG (noggin): Proximal symphalangism (ORPHA:3250, very frequent); Brachydactyly type B2 (ORPHA:140908, frequent)
- NXN (nucleoredoxin): Autosomal recessive Robinow syndrome (ORPHA:1507, occasional)
- PAX3 (paired box 3): Waardenburg syndrome type 3 (ORPHA:896, very frequent)
- PITX1 (paired like homeodomain 1): Brachydactyly-elbow wrist dysplasia syndrome (ORPHA:1275, very frequent)
- PRKACA (protein kinase cAMP-activated catalytic subunit alpha): Ellis-Van Creveld syndrome (ORPHA:289, occasional)
- PRKACB (protein kinase cAMP-activated catalytic subunit beta): Ellis-Van Creveld syndrome (ORPHA:289, occasional)
- ROR2 (ROR family WNT receptor 2): Autosomal recessive Robinow syndrome (ORPHA:1507, occasional)
- SALL4 (spalt like transcription factor 4): IVIC syndrome (ORPHA:2307, frequent)
- SHH (sonic hedgehog signaling molecule): Tibial hemimelia-polysyndactyly-triphalangeal thumb syndrome (ORPHA:988, frequent)
- SMOC1 (SPARC related modular calcium binding 1): Microphthalmia with limb anomalies (ORPHA:1106, very frequent)

Phenotype: Synostosis of carpal bones
Identifier: HP:0005048
Synonyms: Fusion of wrist bones
Parent terms: is a Carpal synostosis
